BTK (Bruton tyrosine kinase)
Homo sapiens, KEA3, The Kinase Library library

Content: substrates predicted from peptide-array kinase motifs

Predicted substrates (71):
THEMIS, ARHGEF15, ADAM9, UBE2E3, UBE2E2, SRC, MINK1, PKP4, TBK1, CKS2, CYP19A1, ZNF169, LILRB3, LMBR1, MAF, FLNB, IRF5, DCTN2, TNS3, LIME1, IFNAR2, LSM14B, TCHP, EIF4A3, UBA7,
ZC3HAV1, DAB1, CD300A, ARIH2, PRAG1, CHERP, NFYA, SRSF9, PLEKHA7, CSRP2, PIK3R2, UBE2E1, EMD, YES1, EPHA7, VAV1, PLXNB1, LANCL1, ARAP3, VPS28, LCK, LILRB2, VAV3, CSF2RB, ARID1A,
RPL4, PAG1, PIK3R1, DAPP1, LILRB1, GTF2I, PARD3B, CSRP1, PARD3, FRK, GMPPA, PTPRB, P3R3URF-PIK3R3, CHD1, PLCG2, PIK3R3, LYN, OFD1, FHOD1, SIT1, PIEZO1
